Gene-disease associations from all sources, text mining included, DisGeNET
Organism: Homo sapiens

Hemangioma, Cavernous, Central Nervous System: KRIT1, CCM2
Hemangiomatosis: IDH1, IDH2, TEK
Hemangiopericytoma of meninges: STAT6, NAB2
Hemangiopericytoma, Malignant: CCN2
Hematological abnormality: G6PD
Hematoma: S100B
Hematoma of cord: F13A1, F13B
Hematoma of rectus sheath: PLAT
Hematoma, Epidural, Spinal: PLAT
Hematoma, Subdural: PLAT, NOTCH3, PURA
Hematoma, Subdural, Acute: F7
Hematomyelia: ARG1, IL10
Heme Oxygenase 1 Deficiency: HMOX1, TLR9, HAMP
Hemiatrophy: EBP
Hemichorea: SMUG1
Hemiclonic seizures: GABRA1, SCN1A, SCN1B, SCN9A, SLC12A5
Hemicrania: CSF3, GNRH1, IFNA2, IL6, OXT
Hemidystonia: LINC01672
Hemifacial Paralysis: POMC
Hemifacial hypoplasia: PUF60, SIX5
Hemifacial seizures: GABRG2, GRIN2A, SRPX2, TBC1D24
Hemihypotrophy of lower limb: EFNB1, BPTF, PSMD12
Hemimelia: GLI2, PGD, BHLHA9
Hemiparaesthesia: NOTCH3
Hemiparkinsonism: SNCA, DRD2, GDNF, PVALB
Hemiplegia, Crossed: CGA, SLC1A3, ATP1A3, CACNA1A, TBC1D24
Hemiplegia, Flaccid: CGA
Hemiplegia, Infantile: CGA, COL4A1
Hemiplegia, Post-Ictal: CGA
Hemiplegia, Spastic: CGA, HMGCL, PRNP, CAVIN2
Hemiplegia, Transient: CGA
Hemiplegia-hemiconvulsion-epilepsy syndrome: CACNA1A, HNRNPU, SCN1A
Hemiplegic cerebral palsy: F5
Hemisacrum: MNX1, VANGL1
Hemispatial Neglect: MAPT
Hemivertebra fusion or failure of segmentation with scoliosis: LTBP3
Hemodialysis-associated amyloidosis: B2M, IL1B, IL6
Hemoglobin A2 measurement: HBD, HBS1L, BCL11A
Hemoglobin Bart's hydrops syndrome: HBA1, ATRX, HBA2
Hemoglobin C Disease: HBB, SELP, VEGFA
